spastic diplegia
Homo sapiens, Harmonizome dataset HPO Gene-Disease Associations

A spastic cerebral palsy that affects lower extremities resulting in tight leg and hip muscles. The legs cross at the knees, making it difficult to walk. (Human Disease Ontology, DOID_10965)

Link: http://compbio.charite.de/hpoweb/showterm?id=HP:0001264
Set type: phenotype
Association: gene-phenotype associations by mapping disease genes to disease phenotypes
Measurement: association by data aggregation

Genes (10):
PNP NAA10 FLNA GAD1 CTNNB1 GCDH AASS SOX2 RAB3GAP1 HSD17B4
